Bladder_Ewis06_44genes
Homo sapiens, GeneSigDB

Table 2:  Genes differentially down-regulated in SCC of the bladder compared to
normal urothelium HLA=human leukocyte antigens; IG =immunoglobulin.

Tissue: Bladder
Study organism: Human
Platform: Custom cDNA Array
Source paper: PMID 17349526, Table21

Genes (34):
CASP4, CD163, CDH1, CDH3, CLDN1, COL1A1, COL3A1, COL6A2, CXCL8, EIF6, GJA1, HLA-G, IFI16, IFI30, IL13RA1, ILF2, JUP, KRT15, KRT16, KRT2, KRT6C, KRT7, LAMB3, NME1, PDCD5,
PHLDA2, RBBP7, SERPINB5, SERPINH1, SPARC, SPG21, ST14, STT3A, ZNF211
